Disease: aromatic L-amino acid decarboxylase deficiency
Species: Xenopus laevis
Database: Alliance of Genome Resources disease annotations
Description: An inherited metabolic disorder that is characterized by reduced production of serotonin and dopamine resulting in hypotonia, hypokinesia, ptosis oculogyric crises, and signs of autonomic dysfunction, and has material basis in autosomal recessive inheritance of homozygous or compound heterozygous mutation in the dopa decarboxylase gene (DDC) on chromosome 7p12.
Identifier: DOID:0090123
Synonyms: AADCD; AADC deficiency; aromatic amino acid decarboxylase deficiency; DDC deficiency; deficiency of aromatic-L-amino-acid decarboxylase; DOPA decarboxylase deficiency
Parent terms: is a amino acid metabolic disorder
Evidence codes: IEA electronic annotation

Associated genes (2):
- ddc.L (dopa decarboxylase L homeolog): implicated via orthology, IEA based on DDC (Hsa)
- ddc.S (dopa decarboxylase S homeolog): implicated via orthology, IEA based on DDC (Hsa)
